# chronic diarrhea

Organism: Mus musculus
Source: Mouse Genome Informatics, Mammalian Phenotype annotations of single-gene genotypes

prolonged diarrhea

Genes whose perturbation gives this phenotype (5):
- Ahr (aryl-hydrocarbon receptor): Ahr<tm1Gonz>/Ahr<tm1Gonz> PMID:9396142
- Gnai2 (G protein subunit alpha i2): Gnai2<tm1Lbi>/Gnai2<tm1Lbi> PMID:14612574
- Il2 (interleukin 2): Il2<tm1Hor>/Il2<tm1Hor> PMID:8402910
- Pcsk1 (proprotein convertase subtilisin/kexin type 1): Pcsk1<tm1Dfs>/Pcsk1<tm1Dfs> PMID:12145326
- Tcra (T cell receptor alpha chain): Tcra<tm1Mom>/Tcra<tm1Mom> PMID:8104709

Identifier: MP:0001665
Synonyms: chronic diarrhoea; prolonged diarrhoea
Parent terms: is a diarrhea
